Gene list: ATP-dependent 3'-5' DNA helicase activity (GO:0043140)
Species: Drosophila melanogaster
Database: FlyEnrichr library GO Molecular Function 2018
Set type: genes annotated to a Gene Ontology molecular function

Genes (10):
Arp5, Arp8, Blm, Fancm, hay, Ino80, mle, obe, RecQ4, RecQ5
